lymphatic malformation 13
Homo sapiens, GenCC gene-disease validity submissions

Identifier: MONDO:0859379

Genes (1):
- THSD1 (thrombospondin type 1 domain containing 1): strong (autosomal recessive, Labcorp Genetics (formerly Invitae)) PMID:26036949 PMID:30055085; strong (autosomal recessive, PanelApp Australia) PMID:27895300 PMID:33569873
